# Marfan syndrome

Organism: Mus musculus
Source: Rat Genome Database disease ontology annotations
Evidence codes: IAGP association of genotype and phenotype; IEP expression pattern; IMP mutant phenotype; ISO sequence orthology

A connective tissue disease that is characterized by tall stature, elongated extremities, mitral valve prolapse, aortic dilatation, aortic dissection, and subluxation of the lens.

Genes annotated directly (26):
- Acta2 (actin alpha 2, smooth muscle, aorta): ISO from ClinVar PMID:20689142
- Cat (catalase): ISO from CTD PMID:25101153
- Col11a1 (collagen, type XI, alpha 1): ISO from ClinVar PMID:25741868
- Col1a2 (collagen, type I, alpha 2): ISO from ClinVar PMID:15172002
- Col3a1 (collagen, type III, alpha 1): ISO from ClinVar PMID:25741868
- Col5a2 (collagen, type V, alpha 2): ISO from ClinVar PMID:25741868
- Col9a1 (collagen, type IX, alpha 1): ISO from ClinVar PMID:25741868
- Fbn1 (fibrillin 1): IAGP from MouseDO; IMP PMID:17641224; ISO from OMIM; 51 more | severity, ISO PMID:26787436 | treatment, ISO PMID:25613431
- Fbn2 (fibrillin 2): ISO from ClinVar PMID:16677079
- Flna (filamin, alpha): ISO from ClinVar PMID:28492532
- Lamc1 (laminin, gamma 1): ISO from CTD PMID:25101153
- Ltbp2 (latent transforming growth factor beta binding protein 2): ISO from ClinVar PMID:19361779
- Mmp12 (matrix metallopeptidase 12): ISO PMID:16820601
- Mmp14 (matrix metallopeptidase 14 (membrane-inserted)): ISO PMID:16820601
- Mmp2 (matrix metallopeptidase 2): ISO PMID:16820601; ISO from CTD PMID:18178469 | treatment, IEP PMID:18178469
- Mmp9 (matrix metallopeptidase 9): ISO from CTD PMID:18178469 | treatment, IEP PMID:18178469
- Mus81 (MUS81 structure-specific endonuclease subunit): IAGP from MouseDO
- Myh11 (myosin, heavy polypeptide 11, smooth muscle): ISO from ClinVar PMID:17666408
- Mylk (myosin, light polypeptide kinase): ISO from ClinVar PMID:25741868
- Nos2 (nitric oxide synthase 2, inducible): ISO from CTD PMID:25101153
- Notch1 (notch 1): ISO from ClinVar PMID:15472075
- Sod1 (superoxide dismutase 1, soluble): ISO from CTD PMID:25101153
- Sod2 (superoxide dismutase 2, mitochondrial): ISO from CTD PMID:25101153
- Tgfbr1 (transforming growth factor, beta receptor I): ISO from ClinVar PMID:16596670
- Tgfbr2 (transforming growth factor, beta receptor II): ISO from ClinVar PMID:11212236; ISO from CTD PMID:15235604; ISO from ClinVar PMID:16791849 | susceptibility, ISO PMID:15235604
- Timp2 (tissue inhibitor of metalloproteinase 2): ISO PMID:16820601

Further genes annotated to more specific terms (72):
Abca3, Acox1, Amfr, Apob, Arid1a, Arid1b, Asxl3, Atp1a1, Atxn2l, B3glct, Bcl11a, Begain, Cdh5, Cers2, Chd3, Chd8, Cic, Cit, Cldn11, Cnp, Col6a3, Crebbp, Ddx3x, Dkk3, Dlg4,
Dscaml1, Dsp, Efemp1, Ehmt1, Emilin3, Fkbp8, Gabra1, Glt8d2, Kcnb1, Kifbp, Med12, Med13l, Mtrex, Nek9, Neu3, Nf2, Nfib, Nfix, Nkap, Ntmt2, Nup205, Picalm, Pkd1l2, Pnpla6, Ralgapb,
Ranbp10, Sack1h, Scn2a, Sidt1, Ski, Slc6a1, Smad2, Smad3, Spag9, Stk11, Taf1, Tapbpl, Tbr1, Tgfb2, Tgfb3, Tmpo, Tpcn2, Wscd2, Zbtb18, Zbtb20, Zbtb46, Zeb2

Identifier: DOID:14323
Synonyms: Marfan's syndrome; Marfans syndrome; Marfan syndrome, type I; MFS; MFS1
Parent terms: is a bone development disease; is a congenital heart disease; is a syndrome; is a aortic disease; is a eye disease; is a genetic disease; is a Multiple Abnormalities
Child terms with annotated genes: Loeys-Dietz syndrome (12); syndromic X-linked intellectual disorder Lujan-Fryns-type (1); Marfan Syndrome Type 2 (2); Marfanoid Hypermobility Syndrome (5); Marfan Lipodystrophy Syndrome (1); Marfanoid Mental Retardation Syndrome, Autosomal (61); Shprintzen-Goldberg Craniosynostosis (3); Marfan Syndrome, Autosomal Recessive (1); INTELLECTUAL DEVELOPMENTAL DISORDER, X-LINKED, SYNDROMIC, HACKMANN-DI DONATO TYPE (1)
